lipoic acid binding (GO:0031405)
Mus musculus, miEAA, GO Annotations indirect mature

microRNAs (12):
mmu-miR-297a-5p, mmu-miR-3087-3p, mmu-miR-3471, mmu-miR-34b-5p, mmu-miR-9-5p, mmu-miR-466d-5p, mmu-miR-466k, mmu-miR-466i-5p, mmu-miR-96-3p, mmu-miR-3470b, mmu-miR-712-5p, mmu-miR-466l-5p
